# increased ornithine carbamoyltransferase activity

Organism: Schizosaccharomyces pombe
Source: PomBase single-locus phenotype annotations

A molecular function phenotype in which the observed rate of ornithine carbamoyltransferase activity is increased.

Genes whose perturbation gives this phenotype (1):
- arg3 (ornithine carbamoyltransferase Arg3): arg3+ (wild_type, Overexpression, Enzyme assay data) PMID:18849471

Identifier: FYPO:0003435
Parent terms: is a increased catalytic activity; is a abnormal ornithine carbamoyltransferase activity
